Transcription factor: Pth (parathyroid hormone)
Species: Mus musculus
Database: TFLink, small- and large-scale evidence

Targets (1):
Ccnd1
